Organism: Mus musculus
Source: CellMarker 2.0
Tissue: Endometrium
Condition: normal

Marker genes (2):
- Lgr5 (leucine rich repeat containing G protein coupled receptor 5): experiment (PMID 31883834)
- Tacstd2 (tumor-associated calcium signal transducer 2): experiment (PMID 31883834)

Cell type: Stem cell, Endometrium
Cell Ontology: CL:0000034
Papers: Endometrial Axin2 + Cells Drive Epithelial Homeostasis, Regeneration, and Cancer following Oncogenic Transformation. Cell stem cell 2019 (PMID 31883834)
